microRNA set: RP11-158M2.3
Species: Homo sapiens
Database: miEAA, NPInter precursor

microRNAs (1):
hsa-mir-6838
